gamete generation (GO:0007276)
Homo sapiens, miEAA, GO Annotations indirect mature

microRNAs (193):
hsa-miR-3927-3p, hsa-miR-129-5p, hsa-miR-2467-3p, hsa-miR-199a-5p, hsa-miR-4753-5p, hsa-miR-548e-3p, hsa-miR-106a-3p, hsa-let-7c-5p, hsa-miR-4731-5p, hsa-miR-539-5p, hsa-miR-3115, hsa-let-7g-5p, hsa-miR-146a-3p, hsa-miR-4659a-3p, hsa-miR-4465, hsa-miR-26b-5p, hsa-miR-181b-5p, hsa-miR-641, hsa-let-7b-5p, hsa-miR-99a-5p, hsa-miR-196b-5p, hsa-miR-455-5p, hsa-miR-5680, hsa-miR-4493, hsa-miR-4524a-5p,
hsa-miR-301a-5p, hsa-miR-4673, hsa-miR-1468-3p, hsa-miR-1257, hsa-miR-548l, hsa-miR-4524b-5p, hsa-miR-4797-5p, hsa-miR-3924, hsa-miR-6731-5p, hsa-miR-3921, hsa-miR-1260b, hsa-miR-92b-3p, hsa-miR-16-5p, hsa-miR-221-3p, hsa-miR-433-5p, hsa-miR-6508-5p, hsa-miR-3678-3p, hsa-miR-4645-5p, hsa-miR-548at-5p, hsa-miR-181a-5p, hsa-miR-654-3p, hsa-miR-3617-5p, hsa-miR-1184, hsa-miR-30c-2-3p, hsa-miR-6513-3p,
hsa-miR-632, hsa-miR-1277-5p, hsa-miR-4257, hsa-miR-4500, hsa-miR-653-3p, hsa-miR-215-5p, hsa-miR-486-3p, hsa-miR-505-3p, hsa-let-7f-5p, hsa-miR-6073, hsa-miR-6864-5p, hsa-miR-8066, hsa-miR-657, hsa-miR-424-5p, hsa-miR-615-3p, hsa-miR-130b-5p, hsa-miR-7703, hsa-miR-5087, hsa-miR-3158-5p, hsa-miR-1227-3p, hsa-miR-3915, hsa-miR-543, hsa-miR-1185-5p, hsa-miR-3163, hsa-miR-218-5p,
hsa-miR-1297, hsa-miR-15b-5p, hsa-miR-4691-5p, hsa-miR-4999-3p, hsa-miR-4666a-5p, hsa-miR-6831-5p, hsa-miR-4464, hsa-miR-4653-5p, hsa-miR-5571-5p, hsa-miR-15a-3p, hsa-miR-4282, hsa-let-7d-5p, hsa-miR-6126, hsa-miR-1-3p, hsa-miR-4659b-3p, hsa-let-7c-3p, hsa-miR-3174, hsa-miR-4304, hsa-miR-6858-5p, hsa-miR-9-5p, hsa-miR-497-5p, hsa-miR-624-3p, hsa-miR-545-3p, hsa-miR-410-3p, hsa-miR-548n,
hsa-miR-548p, hsa-miR-561-5p, hsa-miR-4496, hsa-miR-6508-3p, hsa-miR-342-3p, hsa-miR-21-5p, hsa-miR-3191-5p, hsa-miR-3605-5p, hsa-miR-8085, hsa-miR-3665, hsa-miR-6721-5p, hsa-miR-124-3p, hsa-miR-30c-1-3p, hsa-miR-6878-5p, hsa-miR-363-3p, hsa-miR-1224-5p, hsa-miR-192-5p, hsa-miR-155-5p, hsa-miR-4440, hsa-miR-651-5p, hsa-miR-4288, hsa-miR-367-3p, hsa-miR-195-5p, hsa-miR-8068, hsa-miR-548a-3p,
hsa-miR-98-5p, hsa-miR-1972, hsa-miR-6788-5p, hsa-miR-19a-3p, hsa-miR-505-5p, hsa-miR-106b-5p, hsa-miR-4325, hsa-miR-216b-3p, hsa-miR-196a-5p, hsa-miR-1205, hsa-miR-32-5p, hsa-miR-4458, hsa-miR-4512, hsa-miR-202-5p, hsa-miR-605-3p, hsa-miR-301b-5p, hsa-miR-548ar-3p, hsa-miR-3664-5p, hsa-miR-7844-5p, hsa-miR-346, hsa-miR-6871-5p, hsa-miR-629-3p, hsa-miR-503-5p, hsa-miR-5187-3p, hsa-miR-4262,
hsa-miR-4748, hsa-miR-190a-3p, hsa-miR-596, hsa-miR-4272, hsa-miR-1304-5p, hsa-miR-25-3p, hsa-miR-5582-3p, hsa-miR-5585-5p, hsa-miR-181d-5p, hsa-miR-6838-5p, hsa-miR-4427, hsa-miR-15a-5p, hsa-miR-5011-5p, hsa-miR-95-5p, hsa-miR-3679-5p, hsa-miR-6504-3p, hsa-miR-26a-5p, hsa-miR-6830-5p, hsa-miR-19b-3p, hsa-let-7a-5p, hsa-miR-7159-5p, hsa-miR-6776-3p, hsa-miR-17-3p, hsa-miR-92a-3p, hsa-miR-4736,
hsa-miR-337-3p, hsa-miR-4689, hsa-miR-5003-5p, hsa-miR-181c-5p, hsa-miR-548f-3p, hsa-miR-199b-5p, hsa-miR-6875-3p, hsa-miR-921, hsa-miR-1289, hsa-miR-203a-3p, hsa-miR-8067, hsa-miR-646, hsa-miR-5580-3p, hsa-let-7e-5p, hsa-miR-4680-3p, hsa-let-7i-5p, hsa-miR-421, hsa-miR-548az-3p
